# Set1C/COMPASS complex

Organism: Homo sapiens
Source: Gene Ontology annotations
Aspect: cellular component
Evidence codes: IBA biological aspect of ancestor; IDA direct assay; IEA electronic annotation; IPI physical interaction; TAS traceable author statement

A conserved protein complex that catalyzes methylation of histone H3. In Saccharomyces the complex contains Shg1p, Sdc1p, Swd1p, Swd2p, Swd3p, Spp1p, Bre2p, and the trithorax-related Set1p; in mammals it contains the catalytic subunit (SETD1A or SETD1B), WDR5, WDR82, RBBP5, ASH2L/ASH2, CXXC1/CFP1, HCFC1 and DPY30.

Genes annotated directly (14):
- RBBP5 (RB binding protein 5, histone lysine methyltransferase complex subunit): part of, IDA PMID:17998332; IDA PMID:18838538; IPI PMID:23508102; IEA; 1 more
- BOD1 (biorientation of chromosomes in cell division 1): part of, IPI PMID:23508102
- DPY30 (dpy-30 histone methyltransferase complex regulatory subunit): part of, IDA PMID:18838538; IPI PMID:23508102; IEA
- SETD1A (SET domain containing 1A, histone lysine methyltransferase): part of, IDA PMID:17998332; IDA PMID:18838538; IPI PMID:23508102; TAS PMID:27141965; 2 more
- DYDC2 (DPY30 domain containing 2): part of, IEA
- DYDC1 (DPY30 domain containing 1): part of, IEA
- WDR82 (WD repeat domain 82): part of, IDA PMID:17998332; IDA PMID:18838538; IPI PMID:23508102; IBA
- BOD1L1 (biorientation of chromosomes in cell division 1 like 1): part of, IPI PMID:23508102; IBA
- WDR5 (WD repeat domain 5): part of, IDA PMID:17998332; IDA PMID:18838538; IPI PMID:23508102; IBA
- SETD1B (SET domain containing 1B, histone lysine methyltransferase): part of, IDA PMID:17998332; IDA PMID:18838538; IPI PMID:23508102; IEA; 1 more
- CXXC1 (CXXC finger protein 1): part of, IDA PMID:17998332; IDA PMID:18838538; IPI PMID:23508102; IEA; 1 more
- HCFC2 (host cell factor C2): part of, IPI PMID:23508102; IEA
- HCFC1 (host cell factor C1): part of, IDA PMID:17998332; IDA PMID:18838538; IPI PMID:23508102; IEA
- ASH2L (ASH2 like, histone lysine methyltransferase complex subunit): part of, IDA PMID:17998332; IDA PMID:18838538; IPI PMID:23508102; IEA; 1 more

Identifier: GO:0048188
Synonyms: COMPASS complex; Set1/COMPASS complex; Set1C
Parent terms: is a histone methyltransferase complex
